# negative regulation of neuron apoptotic process (GO:0043524)

Organism: Drosophila melanogaster
Source: FlyEnrichr library GO Biological Process 2018
Set type: genes annotated to a Gene Ontology biological process

Genes (19):
- Debcl (Death executioner Bcl-2)
- hpo (hippo)
- MAGE (MAGE)
- grim (grim)
- spag (spaghetti)
- futsch (futsch)
- pix (pixie)
- Pink1 (PTEN-induced putative kinase 1)
- msk (moleskin)
- rpr (reaper)
- psidin (phagocyte signaling impaired)
- TBPH (TAR DNA-binding protein-43 homolog)
- Naam (Nicotinamide amidase)
- RpS3 (Ribosomal protein S3)
- RpL14 (Ribosomal protein L14)
- ebi (ebi)
- Naa20A (N(alpha)-acetyltransferase 20 A)
- Tip60 (Tat interactive protein 60kDa)
- en (engrailed)
